Kinase: MLKL (mixed lineage kinase domain like pseudokinase)
Species: Homo sapiens
Database: KEA3, STRING.bind library
Content: physical partners from STRING

Interacting proteins (28):
- A1BG-AS1 (A1BG antisense RNA 1)
- BIRC6 (baculoviral IAP repeat containing 6)
- CASK (calcium/calmodulin dependent serine protein kinase)
- CHMP1A (charged multivesicular body protein 1A)
- CHMP1B (charged multivesicular body protein 1B)
- CHMP2A (charged multivesicular body protein 2A)
- CHMP2B (charged multivesicular body protein 2B)
- CHMP4A (charged multivesicular body protein 4A)
- CHMP4B (charged multivesicular body protein 4B)
- CHMP4C (charged multivesicular body protein 4C)
- CHMP5 (charged multivesicular body protein 5)
- CHMP6 (charged multivesicular body protein 6)
- CHMP7 (charged multivesicular body protein 7)
- CYLD (CYLD lysine 63 deubiquitinase)
- DLG5 (discs large MAGUK scaffold protein 5)
- GRID2IP (Grid2 interacting protein)
- HSP90AA1 (heat shock protein 90 alpha family class A member 1)
- IGDCC3 (immunoglobulin superfamily DCC subclass member 3)
- LNX1 (ligand of numb-protein X 1)
- MAGI3 (membrane associated guanylate kinase, WW and PDZ domain containing 3)
- PATJ (PATJ crumbs cell polarity complex component)
- PDPK1 (3-phosphoinositide dependent protein kinase 1)
- PDZD2 (PDZ domain containing 2)
- RIPK1 (receptor interacting serine/threonine kinase 1)
- RIPK3 (receptor interacting serine/threonine kinase 3)
- SGK3 (serum/glucocorticoid regulated kinase family member 3)
- VPS4A (vacuolar protein sorting 4 homolog A)
- VPS4B (vacuolar protein sorting 4 homolog B)
